interstrand cross-link repair
Gallus gallus, Gene Ontology annotations

Removal of a DNA interstrand crosslink (a covalent attachment of DNA bases on opposite strands of the DNA) and restoration of the DNA. DNA interstrand crosslinks occur when both strands of duplex DNA are covalently tethered together (e.g. by an exogenous or endogenous agent), thus preventing the strand unwinding necessary for essential DNA functions such as transcription and replication.

Identifier: GO:0036297
Synonyms: ICL repair
Parent terms: is a DNA repair
Child terms with annotated genes: recombinational interstrand cross-link repair (2); nucleotide-excision repair involved in interstrand cross-link repair (2)
Aspect: biological process
Evidence codes: IBA biological aspect of ancestor; IEA electronic annotation; ISS sequence or structural similarity

Genes annotated directly (2):
- FAN1 (FANCD2/FANCI-associated nuclease 1): involved in, IEA; IBA
- HMCES (5-hydroxymethylcytosine binding, ES cell specific): involved in, ISS; IBA; IEA

Genes annotated directly: involved in, IEA (17):
- CENPS (centromere protein S)
- FAAP100 (Fanconi anemia core complex associated protein 100)
- FAAP24 (Fanconi anemia core complex associated protein 24)
- FANCA (Fanconi anemia complementation group A)
- FANCB (Fanconi anemia complementation group B)
- FANCC (Fanconi anemia complementation group C)
- FANCE (Fanconi anemia complementation group E)
- FANCF (Fanconi anemia, complementation group F)
- FANCG (Fanconi anemia complementation group G)
- FANCL (Fanconi anemia complementation group L)
- FIGNL1 (fidgetin like 1)
- FIRRM (FIGNL1 interacting regulator of recombination and mitosis)
- POLN (DNA polymerase nu)
- RAD51 (RAD51 recombinase)
- RFWD3 (ring finger and WD repeat domain 3)
- SPRTN (SprT-like N-terminal domain)
- XRCC3 (X-ray repair cross complementing 3)

Genes annotated directly: involved in, IBA; IEA (4):
DCLRE1B, FANCM, NUCKS1, RAD51AP1

Genes annotated directly: involved in, IBA (4):
- FANCD2 (Fanconi anemia complementation group D2)
- DCLRE1A (DNA cross-link repair 1A)
- DCLRE1C (DNA cross-link repair 1C)
- ERCC6L2 (ERCC excision repair 6 like 2)

Further genes annotated to more specific terms (4):
ERCC4, XPA, MCM8, MCM9
